Gene list: uterine adenocarcinoma cell
Species: Homo sapiens
Database: Harmonizome dataset TISSUES Text-mining Tissue Protein Expression Evidence Scores
Description: The most common form of endometrial carcinoma, containing tumor cells differentiated into glandular tissue with little or no stroma. (BRENDA Tissue and Enzyme Source Ontology, BTO_0000658)
Set type: tissue
Association: protein-tissue associations from automated text-mining of biomedical literature
Measurement: association by text-mining

Genes (345):
ESR1, PTEN, PAEP, CDC42SE2, THEMIS2, PGR, DAP, AKT1, KLF9, PPME1, ESR2, SLC22A17, LNPEP, SLC39A10, GPER1, FAM171A1, RLIG1, TOR4A, RHEX, GNRH2, CCNG1, HERC5, TOX4, RB1, MCRIP2,
STOML2, RCAN1, ARTN, PTGER1, HSD17B2, HSD17B1, FGF2, MUC1, SULT1E1, CCND1, TP53, NME1-NME2, BRD7, DUSP6, ERBB2, C3, EGFR, FRAS1, PSMD10, MYL9, CDKN1A, NME2, MTOR, IGF1, CCNE1,
XIAP, SPRY4, TNFSF10, TGFB1, MCM4, OLFM4, PSPH, RXRB, PELP1, PTGER3, PMS2, CDKN2A, ETS1, SERPINF1, ERAP1, GBP1, PPL, RAB10, MIER1, ALPG, ALPL, ALPP, LCN2, MMP26, HES1,
SKP2, NCOA3, ANXA5, PGF, MSH2, CASP9, HSD3B2, CEACAM1, CREG1, CASP8, PTGES2, HEATR6, TRIM25, OSGEP, MMP2, ID1, HSD17B1P1, BUB1, SHKBP1, MIR145, TNS1, FN1, ACTG1, TSC2, IGFBP5,
TP53INP1, HDAC9, PIK3CB, STOM, ARHGAP35, CASP3, JUN, MYBL2, SPHK2, PIN1, BAX, BCO1, CCNA2, PCNA, PLD1, TNF, EIF2AK3, CD44, INSR, CDK7, AKT3, ESRRA, WNT7A, DDX21, ITGAX,
MMP9, ADAMTS1, ARNT, SULT1A1, MIR186, FOXO1, BIRC5, CUL1, IGFBP3, NCOA2, CIB1, FOS, ANXA4, SLPI, F11R, CDKN1B, HOXA10, TGFB3, RPRD1B, TUBB4B, SNX7, PROKR1, CDH1, RALA, OAS2,
NCOA1, CD55, HOXD11, ESRRG, IGFBP1, IGFBP6, PROK1, HTRA4, GPR101, ATP5PD, HOXA11, MIR96, SCGB1A1, MIR183, DFFA, ARSH, CTSD, EMX2, ITGB4, EPHA1, EMP2, KRT13, ATP5MC2, BHLHE41, CCT6A,
AHR, DHRS2, CHMP1A, CENPF, MACROD1, RPL12, HOXB2, OLFM1, DDX3X, PLXNB1, OTUB1, ETV5, RAB6A, HOXC10, AHSA1, MIR98, EPHA2, SEC16A, THBS1, SLC24A3, HOXC11, HSPA9, AREG, EFNA1, TCEAL7,
PBX3, BCKDHB, THOP1, SP1, FOXP2, PBX2, KLF11, GNRH1, IGFBP2, COL16A1, STAT3, CDH2, KRT18, GAB1, CYP1B1, STRA6, LIFR, DIP2B, G0S2, DNMT3B, ANTXR2, MEIS2, ZNF347, TNFAIP2, HSP90B1,
KLF15, BIRC3, FZD10, GLO1, TAF2, HDAC3, FZD5, EIF4EBP1, GPR18, ZEB1, HOXD10, MB, CSF1, MT1E, NUPR1, MIR22, CYP1A1, TAPBP, IL6ST, MMP1, SIN3A, MTA1, MAPK3, ADAMTS3, PAK1,
GCC1, ESRRB, TNFRSF10B, CLDN4, VEGFA, EBAG9, SCGB1D1, SPAST, KCNN4, NRIP1, SGK1, UGT2B17, ACTB, TAF1L, MFGE8, IFI27, IL1R2, ADAMTS2, PPIA, NPY5R, AXL, HSD11B1, LTF, EIF5A, SNORA29,
SPP1, FASN, TMPRSS11D, CDC42SE1, MX1, BIRC2, CHFR, ESCO2, RDX, IFIT1, TAF1, PCCA, OR2AG1, YWHAZ, MAVS, MSN, MSH3, HNRNPF, MCOLN1, TXNL1, BCL2L11, BBC3, NPY, BST2, PTGS2,
TLR3, EZR, HOXB4, ISG20, SP3, ITGB3, CD151, KLK4, KLF5, TBK1, PLAU, ARRB2, MAP2K4, HTRA1, S100A6, RPS6KB1, HMBS, ID3, ARRB1, FUT4, ZHX2, WAS, CBR1, TYK2, STS,
L1CAM, PTAFR, TRAF3, PPARGC1A, CDC25A, KCNA5, RASD1, COMT, ADM, DKK1, PDGFD, SFRP4, GPBAR1, TBP, TLR5, PLG, P4HB, NR1I2, PTPRN2, SRSF1
